GO term: clathrin coat disassembly
Species: Caenorhabditis elegans
Database: Gene Ontology annotations
Description: The disaggregation of a clathrin coat into its constituent components; results in stripping or removing the clathrin coat from clathrin-coated vesicles (CCV) before fusing with their targets. CVVs transport cargo from plasma membrane and trans-Golgi to the endosomal system.
Identifier: GO:0072318
Synonyms: clathrin-coat disassembly; clathrin-coat uncoating; clathrin-coated vesicle uncoating
Parent terms: is a vesicle uncoating; part of clathrin-dependent endocytosis
Child terms with annotated genes: synaptic vesicle uncoating (1)
Aspect: biological process
Evidence codes: IBA biological aspect of ancestor

Genes annotated directly (1):
- dnj-25 (J domain-containing protein): involved in, IBA

Further genes annotated to more specific terms (1):
- unc-26 (Synaptojanin)
